GOBP_PHOSPHOLIPID_TRANSLOCATION
Mus musculus, MSigDB 2026.2.Mm, GO biological process

phospholipid translocation

Exact source: GO:0045332

Members (61):
- Abca1 (ATP-binding cassette, sub-family A member 1)
- Abca4 (ATP-binding cassette, sub-family A member 4)
- Abca7 (ATP-binding cassette, sub-family A member 7)
- Abcb1a (ATP-binding cassette, sub-family B member 1A)
- Abcb1b (ATP-binding cassette, sub-family B member 1B)
- Abcb4 (ATP-binding cassette, sub-family B member 4)
- Abcc1 (ATP-binding cassette, sub-family C member 1)
- Ano3 (anoctamin 3)
- Ano4 (anoctamin 4)
- Ano5 (anoctamin 5)
- Ano6 (anoctamin 6)
- Ano7 (anoctamin 7)
- Ano9 (anoctamin 9)
- Atg9a (autophagy related 9A)
- Atg9b (autophagy related 9B)
- Atp10a (ATPase, class V, type 10A)
- Atp10b (ATPase, class V, type 10B)
- Atp11a (ATPase, class VI, type 11A)
- Atp11b (ATPase, class VI, type 11B)
- Atp11c (ATPase, class VI, type 11C)
- Atp8a1 (ATPase phospholipid transporting 8A1)
- Atp8a2 (ATPase, aminophospholipid transporter-like, class I, type 8A, member 2)
- Atp8b1 (ATPase, class I, type 8B, member 1)
- Atp8b2 (ATPase, class I, type 8B, member 2)
- Atp8b3 (ATPase, class I, type 8B, member 3)
- Atp8b4 (ATPase, class I, type 8B, member 4)
- Atp8b5 (ATPase, class I, type 8B, member 5)
- Atp9a (ATPase, class II, type 9A)
- Atp9b (ATPase, class II, type 9B)
- Clptm1l (CLPTM1-like)
- Fasl (Fas ligand)
- Kcnn4 (potassium intermediate/small conductance calcium-activated channel, subfamily N, member 4)
- Mfsd2a (MFSD2 lysolipid transporter A, lysophospholipid)
- P2rx7 (purinergic receptor P2X, ligand-gated ion channel, 7)
- Plscr1 (phospholipid scramblase 1)
- Plscr1l1 (phospholipid scramblase 1 like 1)
- Plscr2 (phospholipid scramblase 2)
- Plscr3 (phospholipid scramblase 3)
- Plscr4 (phospholipid scramblase 4)
- Plscr5 (phospholipid scramblase family, member 5)
- Serinc2 (serine incorporator 2)
- Serinc3 (serine incorporator 3)
- Serinc5 (serine incorporator 5)
- Slc4a1 (solute carrier family 4 (anion exchanger), member 1)
- Slc66a2 (solute carrier family 66 member 2)
- Stxbp1 (syntaxin binding protein 1)
- Syt1 (synaptotagmin I)
- Tmem30a
- Tmem30b
- Tmem30c
- Tmem41b (transmembrane protein 41B)
- Tmem63b (transmembrane protein 63b)
- Trpc5 (transient receptor potential cation channel, subfamily C, member 5)
- Vdac2 (voltage-dependent anion channel 2)
- Vmp1 (vacuole membrane protein 1)
- Xkr4 (XK related 4)
- Xkr6 (XK related 6)
- Xkr7 (XK related 7)
- Xkr8 (XK related 8)
- Xkr9 (XK related 9)
- Xrcc4 (X-ray repair complementing 4)
